Set: peripheral nervous system neuron axonogenesis (GO:0048936)
Species: Drosophila melanogaster
Database: FlyEnrichr library GO Biological Process GeneRIF Predicted zscore
Set type: genes predicted for the term from their co-expression with genes already linked to it

Genes (32):
- Acn (Acinus)
- Ada2a (transcriptional Adaptor 2a)
- AGO1 (Argonaute-1)
- brat (brain tumor)
- Cap-H2 (Chromosome associated protein H2)
- Cip4 (Cdc42-interacting protein 4)
- Cyfip (Cytoplasmic FMR1 interacting protein)
- DIP2 (DISCO Interacting Protein 2)
- Dscam1 (Down syndrome cell adhesion molecule 1)
- elav (embryonic lethal abnormal vision)
- ewg (erect wing)
- Fak (Focal adhesion kinase)
- fra (frazzled)
- Gprk2 (G protein-coupled receptor kinase 2)
- jing (jing)
- kuz (kuzbanian)
- pod1 (pod1 coronin)
- pon (partner of numb)
- pzg (putzig)
- robo1 (roundabout 1)
- Snoo (Sno oncogene)
- spdo (sanpodo)
- Src42A (Src oncogene at 42A)
- Sulf1 (Sulfated)
- tara (taranis)
- TBPH (TAR DNA-binding protein-43 homolog)
- Traf4 (TNF-receptor-associated factor 4)
- trio (trio)
- Trl (Trithorax-like)
- unc-5 (unc-5)
- Wnt5 (Wnt oncogene analog 5)
- zfh2 (Zn finger homeodomain 2)
